Organism: Homo sapiens
Source: CellMarker 2.0
Tissue: Breast
Condition: normal

Marker genes (8):
- FAP (fibroblast activation protein alpha): experiment (PMID 33941680)
- MCAM (melanoma cell adhesion molecule): experiment (PMID 35172149)
- Vimentin: experiment (PMID 33941680)
- N-cadherin: experiment (PMID 33941680)
- FN1 (fibronectin 1): experiment (PMID 33941680)
- fibronectins: experiment (PMID 33941680)
- ECM1 (extracellular matrix protein 1): experiment (PMID 35172149)
- CDH2 (cadherin 2): experiment (PMID 33941680)

Cell type: Mesenchymal cell, Breast
Cell Ontology: CL:0008019
Papers: Identification of EMT signaling cross-talk and gene regulatory networks by single-cell RNA sequencing. Proceedings of the National Academy of Sciences of the United States of America 2021 (PMID 33941680) | Histone marks regulate the epithelial-to-mesenchymal transition via alternative splicing. Cell reports 2022 (PMID 35172149)
